Organism: Saccharomyces cerevisiae
Source: YeastEnrichr library GO Biological Process 2018
Set type: genes annotated to a Gene Ontology biological process

Genes (9):
HRQ1, SLD2, RAD10, RAD52, PIF1, MGM101, DNA2, RAD59, MGS1

Gene list: DNA strand renaturation (GO:0000733)
